Organism: Mus musculus
Source: Rat Genome Database disease ontology annotations
Evidence codes: IMP mutant phenotype; ISO sequence orthology

Genes annotated directly (5):
- Gata5 (GATA binding protein 5): ISO from ClinVar PMID:25741868
- Flt4 (FMS-like tyrosine kinase 4): ISO from ClinVar
- Tab2 (TGF-beta activated kinase 1/MAP3K7 binding protein 2): ISO PMID:20493459
- Pbx3 (pre B cell leukemia homeobox 3): ISO PMID:22426282
- Pbx1 (pre B cell leukemia homeobox 1): IMP PMID:31625560

Further genes annotated to more specific terms (9):
Bmp7, Chek2, Creld1, Gdf1, Nr2f2, Plxnd1, Smad2, Xirp2, Zic3

Disease: Congenital Heart Defects, Multiple Types
Identifier: DOID:9008565
Parent terms: is a congenital heart disease
Child terms with annotated genes: visceral heterotaxy 1 (1); multiple types of congenital heart defects 6 (1); Congenital Heart Defects, Multiple Types, 7 (1); Congenital Heart Defects, Multiple Types, 4 (4); CONGENITAL HEART DEFECTS, MULTIPLE TYPES, 8, WITH OR WITHOUT HETEROTAXY (1); Congenital Heart Defects, Multiple Types, 9 (1); Congenital Heart Defects, Multiple Types, 3 (1); Congenital Heart Defects, Multiple Types, 2 (1); Congenital Heart Defects, Multiple Types, 5 (1)
